ZNF580 (Homo sapiens): relations recorded in curated interaction databases

ZNF580 interacts with ARHGEF6 (IntAct/BioGRID) [PMID 21900206]; BANP (IntAct/BioGRID) [PMID 32296183]; CCDC136 (BioGRID) [PMID 32296183]; CYSRT1 (IntAct/BioGRID) [PMID 32296183]; DPF2 (BioGRID) [PMID 28533407]; FSBP (BioGRID) [PMID 16189514]; FSD2 (IntAct/BioGRID) [PMID 32296183]; GOLGA6L9 (IntAct/BioGRID) [PMID 32296183]; HOMEZ (BioGRID) [PMID 32296183]; IKZF1 (IntAct/BioGRID) [PMID 32296183]; KHDRBS3 (IntAct/BioGRID) [PMID 32296183]; KRT27 (IntAct/BioGRID) [PMID 32296183]; KRT34 (IntAct/BioGRID) [PMID 32296183]; KRT40 (IntAct/BioGRID) [PMID 32296183]; KRTAP10-7 (IntAct/BioGRID) [PMID 32296183]; KRTAP10-8 (IntAct/BioGRID) [PMID 32296183]; MDFI (IntAct/BioGRID) [PMID 32296183]; MTUS2 (IntAct/BioGRID) [PMID 32296183]; NBPF19 (BioGRID) [PMID 32296183]; NOTCH2NLA (BioGRID) [PMID 32296183]; NOTCH2NLC (IntAct) [PMID 32296183]; PAX9 (IntAct/BioGRID) [PMID 20211142]; PPP2R3A (IntAct/BioGRID) [PMID 28514442, 33961781]; PSTPIP1 (IntAct/BioGRID) [PMID 32296183]; RAD54B (IntAct/BioGRID/HPRD) [PMID 16189514].
ZNF580 interacts with SH3GL2 (IntAct/BioGRID) [PMID 21900206]; TRIM27 (IntAct/BioGRID) [PMID 32296183]; TRIP6 (IntAct/BioGRID) [PMID 32296183]; TSC22D4 (IntAct/BioGRID/HPRD) [PMID 16189514]; XBP1 (IntAct/BioGRID) [PMID 20211142]; ZNF436 (IntAct/BioGRID) [PMID 32296183]; ZRANB1 (BioGRID) [PMID 35944360].